# negative regulation of TORC2 signaling

Organism: Homo sapiens
Source: Gene Ontology annotations
Aspect: biological process
Evidence codes: IBA biological aspect of ancestor; IDA direct assay; IEA electronic annotation; IGI genetic interaction; ISS sequence or structural similarity

Any process that stops, prevents or reduces the frequency, rate or extent of TORC2 signaling.

Genes annotated directly (3):
- DEPTOR (DEP domain containing MTOR interacting protein): involved in, IDA PMID:25936805; IGI with OTUD5 PMID:33110214; IDA PMID:33865870; IDA PMID:34519268; 2 more
- GSK3B (glycogen synthase kinase 3 beta): involved in, IDA PMID:21343617
- RPS6KB1 (ribosomal protein S6 kinase B1): involved in, IDA PMID:19720745; IDA PMID:19935711; IDA PMID:19995915; ISS; 1 more

Identifier: GO:1903940
Synonyms: down regulation of TORC2 signal transduction; down regulation of TORC2 signaling; down-regulation of TORC2 signal transduction; down-regulation of TORC2 signaling; downregulation of TORC2 signal transduction; downregulation of TORC2 signaling
Parent terms: is a negative regulation of TOR signaling; is a regulation of TORC2 signaling
Regulates: negatively regulates TORC2 signaling
